ESR1-30970003-MCF-7-HUMAN-BREASTCANCER
Homo sapiens, Harmonizome dataset ChEA Transcription Factor Targets 2022

Study: PMID:30970003
Set type: transcription factor
Association: target gene-transcription factor associations from low-throughput or high-throughput transcription factor functional studies
Measurement: association by data aggregation

Genes (867):
ECE1, SIL1, CFAP46, CIRBP, EPHB4, PCTP, CRPPA, BAHCC1, HSH2D, HK1, ZNF598, PODXL, GREB1, TFRC, TSNAXIP1, AGR3, RXRA, KCTD11, ALDH3B1, ZNF529, PGLYRP2, SPG7, PTMA, RPS6KA2, TUBB2B,
SYT11, PKP3, TUBGCP2, SLC47A2, JAG1, TEAD1, CXXC5, CCDC88C, BRAT1, VPS51, CYP3A43, PDZK1, BIRC5, SULT1C2, AMOTL1, CYP1A1, PLXNB1, SNED1, SPTBN4, PITX1, EIF4B, STRA6, ABHD17C, TRAF3IP2, GIGYF1,
TPM3, IGSF8, CLK4, SCIN, CRAT, VPS50, FHL1, IVD, NIT1, GNPTG, WFDC3, DCLK1, KYAT1, PAOX, DPP6, CAPN9, ZNF346, PTH1R, ACKR2, TTC39A, SH3TC1, PES1, MYB, S100P, NCAPD3,
B3GALNT1, RIN2, SCNN1A, HR, APOC3, HOMER2, CLTB, SPATS2L, SEMA4D, SH3BP2, MLF2, CLPB, CDC42BPG, SYTL2, EEFSEC, FMN1, SEC14L1, ZFYVE1, IRF1, FXYD4, NDUFS6, TRPV2, KALRN, KCNMA1, MN1,
ANKRD29, HAUS1, MED12, FBLN1, TBCA, TECPR1, XAB2, HES1, LARP4, CEP135, DMPK, ADAT3, RBM20, CHSY1, CERS6, CAPZA2, AMT, CD276, PFKFB1, ALOX5AP, NINL, NANS, KAT6B, PGS1, C1QTNF6,
FEM1A, SYNE2, HMCN1, WWC1, MDH1, NAV2, ITPR1, KBTBD7, AHCYL2, KAZN, MTUS1, IGF2BP1, CTSH, TMEM11, RNPEPL1, NAB2, AKT1, SLC9D1, TRIP12, USP31, TIPARP, ELP3, LTF, EHD1, CYP26A1,
ARHGAP35, GATAD2A, ROBO3, KDM4B, TPD52, TXNDC16, ZC3H4, TNIP2, COLEC12, PSMA3, PCOLCE, KLK6, TPCN1, MYO9A, TBC1D9, ANXA3, KCNK1, GARNL3, PRSS23, MCF2L, SYNDIG1, MXRA7, FST, PPP4C, ATP13A2,
WNT1, SLC37A3, MAN2C1, ZFAT, PYGB, PTPRS, LGALS1, EIF3L, OCIAD1, ELF1, HOXC4, KCNH3, KCNK6, CLDN4, ACER3, TBC1D1, ADAMTSL5, CAPG, EIF2D, SFXN5, ADAM33, ACACB, SPRY2, SGPL1, GRAMD1A,
LSMEM1, UBE2G2, CCR6, LMAN1L, SEC14L2, TDRD9, NMRK2, BHLHE40, RARA, KEAP1, CLEC11A, TMEM120A, TFF1, FOXP1, ZNF185, ACIN1, CDC14A, CYP1B1, MPO, FAIM, E4F1, PLA2G6, SMARCA2, TMEM70, SNW1,
GCN1, LMTK1, TMEM220, SLC25A42, DPEP2, SLFN5, SIDT2, GIT1, VWA2, CLMN, CTNNBL1, RAD51AP2, CARD10, HIVEP1, PLEKHH2, CLASP2, PHF13, SLC19A3, SKIL, YPEL1, FAM13C, GRHL1, SYPL1, SLC22A5, SEMA4B,
ATP6V0A4, FXYD3, TAOK3, FHDC1, SLC39A10, STRADA, SNX10, BRSK1, ABCC11, LAMB1, FLNA, DDX47, RBL2, CHDH, F5, SEC61A2, SLC7A2, DNAJA4, CCR3, MED12L, IPPK, FABP3, SPNS2, SRPK3, BCR,
GLA, PKHD1L1, SLC19A1, CATSPER3, INTS13, RCOR3, GTSF1L, LDB1, LOC642515, CAPN8, COL9A2, PAXX, TPPP3, NPR3, MB, RAB37, TGM3, TWF2, ASCC3, KIAA0319L, NAT9, MANEAL, BCAT2, TBC1D16, SMYD2,
VCAN, EHF, PTPN21, HTT, MEI4, SYT8, LASP1, VPS26C, PRKCH, PPM1J, ADCY9, MAPK10, GPSM1, NMNAT2, PARD3, THAP3, NR0B2, RND3, GAPDH, LIMCH1, RNF144A, HUNK, IL6ST, ACTN1, KLHL14,
KMT2B, RIOK3, BTD, EVA1C, FOXN1, ST3GAL2, PRSS22, TBXA2R, RAB24, IDUA, FAR1, ZBTB5, NFKBIZ, TPM4, DHRS3, SPRED2, GNB1, COL18A1, KPNA7, KIF21A, NKAIN1, SLC9A2, CNIH4, ADCY7, KRT13,
SLC25A36, FBXO38, ABCB8, PATJ, ITGB5, GPC1, LPAR1, PAPSS2, TAX1BP1, SQOR, PUM2, ITGB2, HPN, SUN1, ADAMTS3, OVOL2, RADIL, SAMD15, IGF1R, DCLK2, RAB40C, SAXO4, COX5A, ASCC2, STAT6,
DDX23, VCPIP1, MSMO1, PALM2AKAP2, STOX2, ABHD2, PPP2R2C, SFI1, ALDH16A1, ADGRD1, MOB2, ATP8B2, MFSD12, GCOM1, ZNF552, ERG, DGKZ, RHOH, IKBKG, LRP6, CCDC40, NCOA1, RMDN3, THADA, PTGS1,
ANKRD6, LARP1, RALGPS2, HPS1, DPP9, NUMA1, KPNB1, FUT1, SLC27A4, FOXS1, PTPRE, LOC728743, CUX1, ERC1, CDKL3, GALNT9, ZBTB37, ARPIN-AP3S2, SLC1A5, INHA, RERG, GAS6, STK17A, MICOS10-NBL1, FOXK2,
IFT122, ZBTB45, TMPRSS4, CELSR1, AP2S1, CFAP99, DNAJC1, THSD4, CRAMP1, NCOA2, PDLIM2, MCEE, ABCC3, GALNTL6, NEFH, MUC5B, ZNF703, STX1A, PNKD, FOXO6, AP1B1, PLXNB2, ASS1, GPR160, HUWE1,
DNAJA1, CHD9, EFNA1, SLC4A4, TMEM229B, FN1, SRI, GPNMB, CCPG1, EPS8, TRIM29, MAP6D1, SUGP2, MED4, NCOA4, MAB21L4, TJP3, CST6, SEMA3C, LRRC23, PTGR1, OSBPL9, PAM, UBA5, TRAF7,
AP3S2, NFKBIA, SH2D3C, GAS2, SMIM1, CDH18, SGCA, MLLT3, SERPINA3, TES, SGK1, TRAF3, YBX2, SEC24D, COLQ, XXYLT1, PKD2L2, DCAF10, BATF, SPMIP10, RHOBTB3, ZNF383, SLC47A1, NPEPPS, SEMA3F,
FREM2, SLC16A3, UMODL1, FAM3C, DKK3, UBE3C, ETV6, SLC66A2, ANK2, ATF1, ZNF282, SLC26A1, TPD52L1, DOK7, AUTS2, SLC12A4, TP53I3, RMND1, CAPN11, POLRMT, SCGB1D2, RNF24, KBTBD4, AHDC1, ARID1B,
ACAD8, HS6ST1, ZNF669, ATP6V1C2, WRAP73, KCNT1, ZSWIM6, MEIS1, KIFBP, E2F2, ISG20, ZNF629, INPP5A, CLASP1, FAM174B, PPFIBP2, SBNO2, USF2, RGL3, CDH23, SNX29, SHANK2, WDR74, ACSS1, MGAT3,
CDH1, RCAN1, MAP2K5, PRKAR2B, WNT16, DHRS7B, LARGE1, MAX, FNIP2, STK11, SGK3, PMM2, FAM178B, CLUH, ADARB1, ARHGEF38, MBD6, PHOX2A, MSMB, DNAJC5B, SLC1A2, ECSIT, FAHD1, HERC1, EPS8L2,
TMEM212, SYBU, FANCC, PROSER2, RHOU, ZNF385A, SH3YL1, RSPH14, FBRS, KIAA1217, DNAAF1, LYPD6B, C5AR2, AP3S1, FKBP4, TTC7A, EML6, KLC1, SERPINF1, PIM3, GTPBP3, PRRC1, TBCD, P2RX7, ENTPD5,
WNT5B, CDC34, UBE2H, IER5L, MLPH, CYGB, HSPH1, PERP, RNF223, PLAGL1, SUCO, PNRC2, TNFSF15, BRWD1, CPM, LETMD1, DGAT2, TMCC1, TINAGL1, SPOCK2, USP5, RAD51B, NCKAP5L, PARL, HIVEP3,
LDLRAD1, NHERF1, CA12, CRKL, TRAF4, GCLM, DYNC1I2, GUCA2B, TP53I11, ASIC2, GPRC5A, LMBR1, MAPKAP1, WBP2, HDAC1, BFSP1, HIKESHI, CAMK2G, RAPGEFL1, RAB29, INPP4B, SLC2A10, MIDN, CLDND1, POU2F3,
MAGI3, ST3GAL4, ZNRF1, PALLD, WBP1L, CALCOCO1, SMAD3, ZNF444, UPF1, TIMM21, LONRF2, STS, TBX6, OLFML2A, STARD10, LDLRAD4, MAT1A, MAFK, ANO1, EPG5, TMTC3, FOXK1, SH3BP5L, CLNK, TH,
CCM2, FADS1, TMEM140, IMPA2, SUCLA2, CNKSR2, CTDSPL, SULT2B1, GPR137, RCC1, KLRF2, FRMD5, TMEM259, NIPSNAP2, VEPH1, DGLUCY, STC2, TNIP1, PLIN5, FSTL3, TLE3, LYRM1, NRIP1, NUDCD1, NACC2,
TIFA, CLASRP, SP100, MBL2, C3, SEC31A, TUBA1A, CHST15, TPRN, ZNF587, DAAM1, UNKL, CLMP, MPHOSPH8, PAH, IDH1, FBXO34, RDX, ARID5B, UBE2I, COMTD1, MTSS2, ECI1, ZBTB4, ATP6AP2,
SREBF1, NADK, UEVLD, PPP1R37, SLC43A1, BICDL1, GSTP1, HOXC6, TMEM87A, ABCA13, HDLBP, PLA1A, ROBO1, DMWD, SDK2, PKIB, ENKUR, TMEM229A, UBE2R2, FAM171A1, BOD1, MGP, DYNLL1, AGO2, H3Y1,
MED22, RNASET2, PALM, RNF145, DXO, BCL3, TBKBP1, POGK, MVB12B, PRKCD, GNAQ, CLEC16A, PRSS27, FASTKD1, MFNG, CFAP206, CARMIL3, DNASE1L2, PXDN, WNK1, RASGEF1B, CPT1A, GASK1B, SACK1E, DNPEP,
ANXA2, ABLIM2, CHPT1, SEMA4G, FHAD1, DUSP2, B3GNT1, PLXND1, ITPR2, ADGRG1, DLG3, NELL1, PKM, ABCA3, RFNG, PABPC4L, PRR35, TPBG, TGFBI, MYLK, CASTOR1, SMTNL2, FMO4, GPC6, TNK2,
CA11, TPRG1, ME3, SPATA9, GAPVD1, EVL, PLAC1, CD22, MTHFR, AMZ1, EVPL, NCOR1, GET4, SHCBP1L, LAMA4, USP40, HSP90B1, KCNC1, NREP, ZNF276, ACSM5, GPD1L, ANKRD2, VWA3B, XRCC5,
PTPRN2, CLDN24, MICAL2, PCED1B, SNX14, RASA3, ABCC8, CADPS2, CAPN12, DTNA, RHPN2, USP3, NNT, LRIG1, BRI3BP, ARHGEF39, PTPRH, CA8, TST, ATP10A, SLC9A6, ACSBG1, LOXL4, SEMA3B, POMT2,
PCYT1A, CFAP221, CASP7, LMNTD1, EML1, VSIG10, KHNYN, ARHGEF16, KRT73, CACNA1D, ZNF44, NFE2L2, ZNF331, CLCN7, ESRP2, TLE1, DNAJA2
